# B cell, Peripheral blood, Non-small Cell Lung Cancer

Organism: Homo sapiens
Source: CellMarker 2.0
Tissue: Peripheral blood
Condition: Non-small Cell Lung Cancer

Marker genes (1):
- MS4A1 (membrane spanning 4-domains A1): experiment (PMID 31061481)

Cell Ontology: CL:0000236
Papers: Determining cell type abundance and expression from bulk tissues with digital cytometry. Nature biotechnology 2019 (PMID 31061481)
